# Hyaluronidases (HYAL)

Organism: Homo sapiens
Source: HGNC gene groups

Members (8):
HYAL4, HYAL1, CEMIP, HYAL6P, HYAL3, SPAM1, HYAL2, CEMIP2

Identifier: HGNC group 1448
Parent terms: subgroup of Glycoside hydrolase family
